Organism: Homo sapiens
Source: Rat Genome Database disease ontology annotations
Evidence codes: IAGP association of genotype and phenotype

Genes annotated directly (4):
- ATP6V1C1 (ATPase H+ transporting V1 subunit C1): IAGP from ClinVar PMID:25741868
- CDH1 (cadherin 1): IAGP from ClinVar PMID:25741868
- OPA1 (OPA1 mitochondrial dynamin like GTPase): IAGP from ClinVar PMID:25326637
- TBC1D24 (TBC1 domain family member 24): IAGP from ClinVar; IAGP from OMIM; IAGP from ClinVar PMID:1029242; 7 more

Disease: DOORS syndrome
A syndrome characterized by sensorineural deafness, onychodystrophy, osteodystrophy, seizures, and intellectual disability that has material basis in homozygous or compound heterozygous mutation in the TBC1D24 gene on chromosome 16p13.3.
Identifier: DOID:0111627
Synonyms: autosomal recessive deafness-onychodystrophy syndrome; brachydactyly due to absence of distal phalanges; deafness, onychodystrophy, osteodystrophy, and mental retardation syndrome; deafness, onychodystrophy, osteodystrophy, impaired intellectual development, and seizures syndrome; deafness-onychodystrophy-osteodystrophy-intellectual disability-seizures syndrome; deafness-onychodystrophy-osteodystrophy-intellectual disability syndrome
Parent terms: is a autosomal recessive disease; is a sensorineural hearing loss; is a intellectual disability; is a syndrome; is a Malformed Nails; is a Congenital Hand Deformities; is a Craniofacial Abnormalities
